Organism: Homo sapiens
Source: Enrichr library Rare Diseases AutoRIF ARCHS4 Predictions
Set type: genes associated with a disease
Resource: https://amp.pharm.mssm.edu/geneshot/

Genes (200):
ACSL1, ADA2, ADAM8, ADGRE2, ADORA2A, AMPD3, AOAH, AP5B1, APOBR, AQP9, ARAP1, ARHGAP27, ARHGAP30, ARHGEF11, ARHGEF2, ARRB2, BCL3, C1QC, C3AR1, C5AR1, CASP5, CCR1, CCR5, CCRL2, CD14,
CD163, CD274, CD4, CD53, CD68, CEBPB, CHMP4B, CHST11, CHST15, CREG1, CSF1R, CSF2RB, CTSB, CTSH, CTSS, CTSZ, CXCL16, CYBA, CYBB, CYTH1, CYTH4, DHX58, DOCK2, EFHD2, EHBP1L1,
EHD1, ELF4, ELL, EMILIN2, FCER1G, FCGRT, FERMT3, FGR, FLVCR2, FMNL1, FURIN, GAA, GAK, GBP2, GMIP, GNAI2, GPR84, GPSM3, GRAMD1A, GRINA, GRK2, GRN, HCK, HCLS1, HELZ2,
HK3, HLA-A, HLA-B, HLA-E, ICAM1, IFI30, IFNGR2, IL10RA, IL17RA, IL1RN, IL6R, IRF5, ITGAM, ITGAX, KCNQ1, KLF13, LAMP1, LAPTM5, LCP1, LCP2, LGALS9, LILRA6, LILRB1, LILRB2, LILRB3,
LILRB4, LITAF, LRRC25, LSP1, LYN, MAN2B1, MAPKAPK2, MGAT1, MMP19, MOB3C, MPEG1, MX2, MYO1G, MYO9B, NADK, NCF1, NCF2, NCKAP1L, NFKB1, NFKB2, NFKBIE, NINJ1, NOD2, NPL, OGFR,
OSCAR, PARP10, PARP12, PFKFB3, PIK3AP1, PIK3R5, PILRA, PIM3, PLAUR, PLCB2, PLEK, PLEKHM2, PLEKHO1, PLEKHO2, PPM1M, PPP1R18, PRKCD, PSAP, PTAFR, PTPN6, PTPRE, RAB35, RAPGEF1, RASSF5, RELB,
RELT, RHOG, RIN3, RNF19B, RPS6KA1, SBNO2, SECTM1, SH3BP1, SIGLEC1, SIGLEC9, SIRPA, SLAMF7, SLC15A3, SLC2A6, SLC43A2, SMAP2, SPI1, SQOR, SRC, STAT6, STK40, STX11, STXBP2, TAP1, TBXAS1,
TCIRG1, TGFB1, THEMIS2, TICAM1, TLR2, TLR4, TLR8, TMBIM1, TMEM127, TNFAIP2, TNFRSF14, TNFRSF1B, TNIP1, TOM1, TPP1, TRAF1, TRIM25, TYMP, TYROBP, UNC93B1, VASP, VAV1, WAS, ZC3H12A, ZNF710

Set: Mycobacterium Gordonae
